# GO0070493 thrombin receptor signaling pathway

Organism: Mus musculus
Source: miEAA, miRWalk GO mature

microRNAs (2):
- mmu-miR-223-3p
- mmu-miR-362-5p
